Relations of Homo sapiens GLB1L in curated interaction databases, through Pathway Commons

GLB1L interacts with APP (BioGRID) [PMID 21832049]; C1orf54 (BioGRID) [PMID 33961781]; CDH23 (BioGRID) [PMID 33961781]; CEACAM8 (BioGRID) [PMID 33961781]; CGREF1 (BioGRID) [PMID 33961781]; DDX39A (BioGRID) [PMID 32393512]; DEFB109B (BioGRID) [PMID 33961781]; DHFR2 (BioGRID) [PMID 33961781]; DNASE1L1 (BioGRID) [PMID 33961781]; ERP29 (IntAct/BioGRID) [PMID 28514442, 33961781]; GPIHBP1 (BioGRID) [PMID 33961781]; HYOU1 (BioGRID) [PMID 33961781]; ISLR (BioGRID) [PMID 33961781]; LCN6 (BioGRID) [PMID 33961781]; LEP (BioGRID) [PMID 33961781]; LYPD2 (BioGRID) [PMID 33961781]; LYZL2 (IntAct/BioGRID) [PMID 28514442]; MEPCE (BioGRID) [PMID 29845934]; PDGFRA (BioGRID) [PMID 33961781]; PPP1CC (IntAct/BioGRID) [PMID 21382349]; PSCA (BioGRID) [PMID 33961781]; RLN1 (BioGRID) [PMID 33961781]; SCGB2A1 (BioGRID) [PMID 33961781]; SCGB2A2 (IntAct/BioGRID) [PMID 28514442, 33961781].